Renal tubular dysfunction
Homo sapiens, Human Phenotype Ontology gene annotations

Abnormal function of the renal tubule. The basic functional unit of the kidney, the nephron, consists of a renal corpuscle attached to a renal tubule, with roughly 0.8 to 1.5 nephrons per adult kidney. The functions of the renal tubule include reabsorption of water, electrolytes, glucose, and amino acids and secretion of substances such as uric acid.

Identifier: HP:0000124
Synonyms: Abnormal function of filtrating structures in kidney; Renal tubular defect
Parent terms: is a Abnormal renal physiology
Child terms with annotated genes: Proximal tubulopathy (59); Renal tubular acidosis (58); Abnormal renal tubular resorption (36)

Genes with this phenotype in their diseases (34):
- ABCC8 (ATP binding cassette subfamily C member 8): Isolated permanent neonatal diabetes mellitus (ORPHA:99885, occasional)
- ATP7B (ATPase copper transporting beta): Wilson disease (OMIM:277900)
- COA8 (cytochrome c oxidase assembly factor 8): Non-progressive predominantly posterior cavitating leukoencephalopathy with peripheral neuropathy (ORPHA:436271, frequent)
- COX10 (cytochrome c oxidase assembly factor heme A:farnesyltransferase COX10): mitochondrial complex IV deficiency, nuclear type 1 (OMIM:220110)
- COX15 (cytochrome c oxidase assembly factor COX15): mitochondrial complex IV deficiency, nuclear type 1 (OMIM:220110)
- COX6B1 (cytochrome c oxidase subunit 6B1): mitochondrial complex IV deficiency, nuclear type 1 (OMIM:220110)
- CTNS (cystinosin, lysosomal cystine transporter): Infantile nephropathic cystinosis (ORPHA:411629, very frequent)
- FASTKD2 (FASTK mitochondrial RNA regulator 2): mitochondrial complex IV deficiency, nuclear type 1 (OMIM:220110)
- GATM (glycine amidinotransferase): Fanconi renotubular syndrome 1 (OMIM:134600)
- GCK (glucokinase): Isolated permanent neonatal diabetes mellitus (ORPHA:99885, occasional)
- GNAS (GNAS complex locus): McCune-Albright syndrome (ORPHA:562, frequent)
- IARS2 (isoleucyl-tRNA synthetase 2, mitochondrial): Leigh syndrome (ORPHA:506, very rare)
- INS (insulin): Isolated permanent neonatal diabetes mellitus (ORPHA:99885, occasional)
- KCNJ11 (potassium inwardly rectifying channel subfamily J member 11): Isolated permanent neonatal diabetes mellitus (ORPHA:99885, occasional)
- KCNJ2 (potassium inwardly rectifying channel subfamily J member 2): Andersen-Tawil syndrome (ORPHA:37553, very rare)
- KCNJ5 (potassium inwardly rectifying channel subfamily J member 5): Andersen-Tawil syndrome (ORPHA:37553, very rare)
- MMUT (methylmalonyl-CoA mutase): Vitamin B12-unresponsive methylmalonic acidemia type mut0 (ORPHA:289916, occasional)
- MT-TN (mitochondrially encoded tRNA asparagine): mitochondrial complex IV deficiency, nuclear type 1 (OMIM:220110)
- MT-TS1 (mitochondrially encoded tRNA serine 1 (UCN)): mitochondrial complex IV deficiency, nuclear type 1 (OMIM:220110)
- PDX1 (pancreatic and duodenal homeobox 1): Isolated permanent neonatal diabetes mellitus (ORPHA:99885, occasional)
- PEX19 (peroxisomal biogenesis factor 19): peroxisome biogenesis disorder 12A (Zellweger) (OMIM:614886)
- PHEX (phosphate regulating endopeptidase X-linked): X-linked dominant hypophosphatemic rickets (OMIM:307800)
- SCO1 (synthesis of cytochrome C oxidase 1): mitochondrial complex IV deficiency, nuclear type 1 (OMIM:220110)
- SCO2 (synthesis of cytochrome C oxidase 2): mitochondrial complex IV deficiency, nuclear type 1 (OMIM:220110)
- SLC2A2 (solute carrier family 2 member 2): glycogen storage disease due to GLUT2 deficiency (OMIM:227810)
- SLC34A3 (solute carrier family 34 member 3): hereditary hypophosphatemic rickets with hypercalciuria (OMIM:241530)
- SLC5A2 (solute carrier family 5 member 2): Familial renal glucosuria (ORPHA:69076, obligate)
- SLC7A7 (solute carrier family 7 member 7): Lysinuric protein intolerance (ORPHA:470, frequent)
- STAT3 (signal transducer and activator of transcription 3): Isolated permanent neonatal diabetes mellitus (ORPHA:99885, occasional)
- SURF1 (SURF1 cytochrome c oxidase assembly factor): mitochondrial complex IV deficiency, nuclear type 1 (OMIM:220110)
- TACO1 (translational activator of cytochrome c oxidase I): mitochondrial complex IV deficiency, nuclear type 1 (OMIM:220110)
- TRMT5 (tRNA methyltransferase 5): combined oxidative phosphorylation defect type 26 (OMIM:616539, 1/2)
- VIPAS39 (VPS33B interacting protein, apical-basolateral polarity regulator, spe-39 homolog): Arthrogryposis-renal dysfunction-cholestasis syndrome (ORPHA:2697, frequent)
- VPS33B (VPS33B late endosome and lysosome associated): Arthrogryposis-renal dysfunction-cholestasis syndrome (ORPHA:2697, frequent)

Further genes annotated to more specific terms (100):
- ALDOB (aldolase, fructose-bisphosphate B)
- ATP6V0A4 (ATPase H+ transporting V0 subunit a4)
- ATP6V1B1 (ATPase H+ transporting V1 subunit B1)
- BCS1L (BCS1 ubiquinol-cytochrome c reductase complex chaperone)
- BSND (barttin CLCNK type accessory subunit beta)
- CA2 (carbonic anhydrase 2)
- CAD (carbamoyl-phosphate synthetase 2, aspartate transcarbamylase, and dihydroorotase)
- CEP290 (centrosomal protein 290)
- CLCN5 (Cl-/H+ antiporter 5)
- CLCNKA (chloride voltage-gated channel Ka)
- CLCNKB (chloride voltage-gated channel Kb)
- CLDN16 (claudin 16)
- CNNM2 (cyclin and CBS domain divalent metal cation transport mediator 2)
- COG6 (component of oligomeric golgi complex 6)
- CPT1A (carnitine palmitoyltransferase 1A)
- EHHADH (enoyl-CoA hydratase and 3-hydroxyacyl CoA dehydrogenase)
- EPG5 (ectopic P-granules 5 autophagy tethering factor)
- ETFA (electron transfer flavoprotein subunit alpha)
- ETFB (electron transfer flavoprotein subunit beta)
- ETFDH (electron transfer flavoprotein dehydrogenase)
- FAH (fumarylacetoacetate hydrolase)
- FAM20A (FAM20A golgi associated secretory pathway pseudokinase)
- FBXL4 (F-box and leucine rich repeat protein 4)
- FLNA (filamin A)
- FOXRED1 (FAD dependent oxidoreductase domain containing 1)
- GALNT3 (polypeptide N-acetylgalactosaminyltransferase 3)
- GATA3 (GATA binding protein 3)
- HBB (hemoglobin subunit beta)
- HNF1B (HNF1 homeobox B)
- HNF4A (hepatocyte nuclear factor 4 alpha)
- IVD (isovaleryl-CoA dehydrogenase)
- JAG1 (jagged canonical Notch ligand 1)
- KYNU (kynureninase)
- LRP2 (LDL receptor related protein 2)
- MPI (mannose phosphate isomerase)
- MPV17 (mitochondrial inner membrane protein MPV17)
- MT-ATP8 (mitochondrially encoded ATP synthase 8)
- MT-CO1 (mitochondrially encoded cytochrome c oxidase I)
- MT-CO2 (mitochondrially encoded cytochrome c oxidase II)
- MT-CO3 (mitochondrially encoded cytochrome c oxidase III)
- MT-ND1 (mitochondrially encoded NADH dehydrogenase 1)
- MT-ND2 (mitochondrially encoded NADH dehydrogenase 2)
- MT-ND3 (mitochondrially encoded NADH dehydrogenase 3)
- MT-ND4 (mitochondrially encoded NADH dehydrogenase 4)
- MT-ND5 (mitochondrially encoded NADH dehydrogenase 5)
- MT-ND6 (mitochondrially encoded NADH dehydrogenase 6)
- MT-TF (mitochondrially encoded tRNA phenylalanine)
- MT-TH (mitochondrially encoded tRNA histidine)
- MT-TL1 (mitochondrially encoded tRNA leucine 1 (UUA/G))
- MT-TQ (mitochondrially encoded tRNA glutamine)
- MT-TS2 (mitochondrially encoded tRNA serine 2 (AGU/C))
- MT-TW (mitochondrially encoded tRNA tryptophan)
- NADK2 (NAD kinase 2, mitochondrial)
- NDUFA1 (NADH:ubiquinone oxidoreductase subunit A1)
- NDUFA11 (NADH:ubiquinone oxidoreductase subunit A11)
- NDUFA6 (NADH:ubiquinone oxidoreductase subunit A6)
- NDUFA9 (NADH:ubiquinone oxidoreductase subunit A9)
- NDUFAF1 (NADH:ubiquinone oxidoreductase complex assembly factor 1)
- NDUFAF2 (NADH:ubiquinone oxidoreductase complex assembly factor 2)
- NDUFAF3 (NADH:ubiquinone oxidoreductase complex assembly factor 3)
- NDUFAF4 (NADH:ubiquinone oxidoreductase complex assembly factor 4)
- NDUFAF5 (NADH:ubiquinone oxidoreductase complex assembly factor 5)
- NDUFAF6 (NADH:ubiquinone oxidoreductase complex assembly factor 6)
- NDUFAF8 (NADH:ubiquinone oxidoreductase complex assembly factor 8)
- NDUFB10 (NADH:ubiquinone oxidoreductase subunit B10)
- NDUFB11 (NADH:ubiquinone oxidoreductase subunit B11)
- NDUFB3 (NADH:ubiquinone oxidoreductase subunit B3)
- NDUFB9 (NADH:ubiquinone oxidoreductase subunit B9)
- NDUFS1 (NADH:ubiquinone oxidoreductase core subunit S1)
- NDUFS2 (NADH:ubiquinone oxidoreductase core subunit S2)
- NDUFS3 (NADH:ubiquinone oxidoreductase core subunit S3)
- NDUFS4 (NADH:ubiquinone oxidoreductase subunit S4)
- NDUFS6 (NADH:ubiquinone oxidoreductase subunit S6)
- NDUFS7 (NADH:ubiquinone oxidoreductase core subunit S7)
- NDUFS8 (NADH:ubiquinone oxidoreductase core subunit S8)
- NDUFV1 (NADH:ubiquinone oxidoreductase core subunit V1)
- NDUFV2 (NADH:ubiquinone oxidoreductase core subunit V2)
- NOTCH2 (notch receptor 2)
- NPHP1 (nephrocystin 1)
- NUBPL (NUBP iron-sulfur cluster assembly factor, mitochondrial)
- OCRL (OCRL inositol polyphosphate-5-phosphatase)
- PC (pyruvate carboxylase)
- PHKA2 (phosphorylase kinase regulatory subunit alpha 2)
- PHKB (phosphorylase kinase regulatory subunit beta)
- PHKG2 (phosphorylase kinase catalytic subunit gamma 2)
- PIGA (phosphatidylinositol glycan anchor biosynthesis class A)
- PMM2 (phosphomannomutase 2)
- POLRMT (RNA polymerase mitochondrial)
- RMND1 (required for meiotic nuclear division 1 homolog)
- RRAGD (Ras related GTP binding D)
- RRM2B (ribonucleotide reductase regulatory TP53 inducible subunit M2B)
- SEC61A1 (SEC61 translocon subunit alpha 1)
- SLC12A3 (solute carrier family 12 member 3)
- SLC34A1 (solute carrier family 34 member 1)
- SLC4A1 (solute carrier family 4 member 1 (Diego blood group))
- SLC4A4 (solute carrier family 4 member 4)
- TAOK1 (TAO kinase 1)
- TIMMDC1 (translocase of inner mitochondrial membrane domain containing 1)
- TMEM126B (transmembrane protein 126B)
- UQCC2 (ubiquinol-cytochrome c reductase complex assembly factor 2)
